# negative regulation of antigen processing and presentation of peptide or polysaccharide antigen via MHC class II (GO:0002581)

Organism: Homo sapiens
Source: miEAA, GO Annotations indirect mature

microRNAs (93):
- hsa-miR-648
- hsa-miR-509-3-5p
- hsa-miR-1252-3p
- hsa-miR-509-5p
- hsa-miR-379-3p
- hsa-let-7f-5p
- hsa-miR-211-3p
- hsa-miR-4655-5p
- hsa-miR-4756-5p
- hsa-miR-7-1-3p
- hsa-miR-4418
- hsa-miR-4458
- hsa-miR-2467-3p
- hsa-miR-411-3p
- hsa-let-7i-5p
- hsa-miR-30a-3p
- hsa-miR-92a-3p
- hsa-miR-1205
- hsa-miR-7-2-3p
- hsa-miR-297
- hsa-miR-6754-5p
- hsa-let-7c-5p
- hsa-miR-675-3p
- hsa-miR-98-5p
- hsa-miR-766-5p
- hsa-miR-3065-5p
- hsa-miR-6499-3p
- hsa-miR-380-3p
- hsa-miR-1321
- hsa-miR-4441
- hsa-miR-202-3p
- hsa-miR-1827
- hsa-miR-3665
- hsa-miR-4276
- hsa-miR-4302
- hsa-miR-567
- hsa-miR-657
- hsa-miR-5680
- hsa-miR-20a-5p
- hsa-miR-182-5p
- hsa-miR-3121-3p
- hsa-miR-3529-3p
- hsa-miR-6516-5p
- hsa-miR-491-5p
- hsa-miR-6777-5p
- hsa-miR-455-3p
- hsa-let-7d-5p
- hsa-miR-487b-3p
- hsa-let-7b-5p
- hsa-miR-19b-3p
- hsa-miR-320c
- hsa-miR-3163
- hsa-let-7g-5p
- hsa-miR-5003-5p
- hsa-miR-6756-5p
- hsa-miR-3609
- hsa-miR-6733-3p
- hsa-miR-19a-3p
- hsa-miR-155-5p
- hsa-miR-3149
- hsa-miR-8084
- hsa-miR-125a-3p
- hsa-let-7a-5p
- hsa-miR-6766-5p
- hsa-miR-4270
- hsa-miR-6086
- hsa-miR-4257
- hsa-miR-198
- hsa-miR-1910-3p
- hsa-miR-4528
- hsa-miR-6825-5p
- hsa-miR-4500
- hsa-miR-1-3p
- hsa-miR-4495
- hsa-miR-6511a-5p
- hsa-miR-6857-5p
- hsa-miR-4450
- hsa-miR-410-3p
- hsa-miR-4739
- hsa-miR-190a-3p
- hsa-miR-6889-5p
- hsa-miR-27b-3p
- hsa-miR-650
- hsa-miR-30a-5p
- hsa-miR-17-5p
- hsa-miR-92a-2-5p
- hsa-miR-3612
- hsa-miR-132-3p
- hsa-let-7e-5p
- hsa-miR-377-5p
- hsa-miR-4537
- hsa-miR-4637
- hsa-miR-548c-3p
